Organism: Homo sapiens
Source: miEAA, miRWalk GO mature

microRNAs (28):
hsa-miR-192-5p, hsa-miR-21-5p, hsa-miR-744-5p, hsa-miR-148b-3p, hsa-miR-1-3p, hsa-miR-633, hsa-miR-30c-5p, hsa-miR-324-5p, hsa-miR-335-5p, hsa-miR-125b-5p, hsa-miR-26b-5p, hsa-miR-331-3p, hsa-miR-940, hsa-miR-15b-5p, hsa-miR-132-3p, hsa-miR-124-3p, hsa-miR-24-3p, hsa-miR-338-3p, hsa-miR-1301-3p, hsa-miR-93-5p, hsa-miR-155-5p, hsa-miR-326, hsa-miR-96-5p, hsa-miR-30a-5p, hsa-miR-193b-3p,
hsa-miR-215-5p, hsa-miR-27a-3p, hsa-miR-615-3p

microRNA set: GO0042307 positive regulation of protein import into nucleus
